# regulation of postsynaptic neurotransmitter receptor internalization

Organism: Mus musculus
Source: Gene Ontology annotations
Aspect: biological process
Evidence codes: EXP inferred from experiment; IBA biological aspect of ancestor; IDA direct assay; IEA electronic annotation; IEP expression pattern; IMP mutant phenotype; ISO sequence orthology

Any process that modulates the frequency, rate or extent of endocytosis of neurotransmitter receptor at the postsynapse.

Genes annotated directly (26):
- Iqsec1 (IQ motif and Sec7 domain 1): involved in, IDA (occurs in Schaffer collateral - CA1 synapse) PMID:20547133; IEP (occurs in Schaffer collateral - CA1 synapse) PMID:20547133; IMP (occurs in Schaffer collateral - CA1 synapse) PMID:20547133; IBA; 1 more
- Ppp3r1 (protein phosphatase 3, regulatory subunit B, alpha isoform (calcineurin B, type I)): involved in, IDA (occurs in Schaffer collateral - CA1 synapse) PMID:11733061; IDA (occurs in glutamatergic synapse; occurs in hippocampal formation) PMID:11733061; IMP (occurs in Schaffer collateral - CA1 synapse) PMID:11733061; IMP (occurs in glutamatergic synapse; occurs in hippocampal formation) PMID:11733061
- Vac14 (Vac14 homolog (S. cerevisiae)): involved in, IDA (occurs in hippocampal formation) PMID:22842785; IMP (occurs in hippocampal formation) PMID:22842785
- Rnf220 (ring finger protein 220): involved in, IDA (occurs in glutamatergic synapse; occurs in hippocampal formation) PMID:36179027; IEP (occurs in glutamatergic synapse; occurs in hippocampal formation) PMID:36179027; IMP (occurs in glutamatergic synapse; occurs in hippocampal formation) PMID:36179027
- Cblb (Cbl proto-oncogene b): involved in, IDA (occurs in glutamatergic synapse; occurs in spinal cord) PMID:32606037
- Iqsec3 (IQ motif and Sec7 domain 3): involved in, IBA
- Tspan7 (tetraspanin 7): involved in, IEA
- Ncdn (neurochondrin): involved in, IDA (occurs in glutamatergic synapse; occurs in hippocampal formation) PMID:34907024; IMP (occurs in glutamatergic synapse; occurs in hippocampal formation) PMID:34907024
- Ophn1 (oligophrenin 1): involved in, IEA; ISO
- Synj1 (synaptojanin 1): involved in, IDA (occurs in glutamatergic synapse; occurs in hippocampal formation) PMID:18987319; IMP (occurs in glutamatergic synapse; occurs in hippocampal formation) PMID:18987319
- Hip1 (huntingtin interacting protein 1): involved in, IDA (occurs in glutamatergic synapse; occurs in hippocampal formation) PMID:12839988; IMP (occurs in glutamatergic synapse; occurs in hippocampal formation) PMID:12839988
- Rnf216 (ring finger protein 216): involved in, IBA; ISO
- Itgb3 (integrin beta 3): involved in, IEA; ISO
- Efnb2 (ephrin B2): involved in, IDA (occurs in glutamatergic synapse; occurs in hippocampal formation) PMID:19160501; IEP (occurs in glutamatergic synapse; occurs in hippocampal formation) PMID:19160501; IMP (occurs in glutamatergic synapse; occurs in hippocampal formation) PMID:19160501
- Rabep1 (rabaptin, RAB GTPase binding effector protein 1): involved in, IDA (occurs in glutamatergic synapse; occurs in hippocampal formation) PMID:34564930; IMP (occurs in glutamatergic synapse; occurs in hippocampal formation) PMID:34564930
- Lrp1 (low density lipoprotein receptor-related protein 1): involved in, EXP (occurs in glutamatergic synapse; occurs in cerebral cortex) PMID:23760271; IDA (occurs in glutamatergic synapse; occurs in cerebral cortex) PMID:23760271; IMP (occurs in glutamatergic synapse; occurs in cerebral cortex) PMID:23760271
- Nedd4l (neural precursor cell expressed, developmentally down-regulated gene 4-like): involved in, IDA (occurs in glutamatergic synapse; occurs in cerebral cortex) PMID:28212375; IEP (occurs in glutamatergic synapse; occurs in cerebral cortex) PMID:28212375; IMP (occurs in glutamatergic synapse; occurs in cerebral cortex) PMID:28212375
- Pip5k1c (phosphatidylinositol-4-phosphate 5-kinase, type 1 gamma): involved in, IDA (occurs in glutamatergic synapse; occurs in hippocampal formation) PMID:22243752; IEP (occurs in glutamatergic synapse; occurs in hippocampal formation) PMID:22243752; IMP (occurs in glutamatergic synapse; occurs in hippocampal formation) PMID:22243752
- Iqsec2 (IQ motif and Sec7 domain 2): involved in, IBA
- Susd4 (sushi domain containing 4): involved in, IDA (occurs in cerebellum) PMID:33661101; IMP (occurs in cerebellum) PMID:33661101
- Gsg1l (GSG1-like): involved in, IDA (occurs in Schaffer collateral - CA1 synapse) PMID:26932439; IDA (occurs in glutamatergic synapse; occurs in hippocampal formation) PMID:26932439; IMP (occurs in Schaffer collateral - CA1 synapse) PMID:26932439; IMP (occurs in glutamatergic synapse; occurs in hippocampal formation) PMID:26932439
- Atad1 (ATPase family, AAA domain containing 1): involved in, IDA (occurs in glutamatergic synapse; occurs in hippocampal formation) PMID:21496646; IMP (occurs in glutamatergic synapse; occurs in hippocampal formation) PMID:21496646
- Tamalin (trafficking regulator and scaffold protein tamalin): involved in, IDA (occurs in glutamatergic synapse; occurs in hippocampal formation) PMID:32376687; IMP (occurs in glutamatergic synapse; occurs in hippocampal formation) PMID:32376687; IBA
- Drd4 (dopamine receptor D4): involved in, EXP (occurs in glutamatergic synapse; occurs in hippocampal formation) PMID:18832154; IDA (occurs in glutamatergic synapse; occurs in hippocampal formation) PMID:18832154; IMP (occurs in glutamatergic synapse; occurs in hippocampal formation) PMID:18832154
- Numb (NUMB endocytic adaptor protein): involved in, IDA (occurs in glutamatergic synapse; occurs in cerebellum) PMID:26621723; IEP (occurs in glutamatergic synapse; occurs in cerebellum) PMID:26621723; IMP (occurs in glutamatergic synapse; occurs in cerebellum) PMID:26621723
- Arc (activity regulated cytoskeletal-associated protein): involved in, IDA (occurs in glutamatergic synapse; occurs in hippocampal formation) PMID:17088211; IMP (occurs in glutamatergic synapse; occurs in hippocampal formation) PMID:17088211

Genes annotated directly: involved in, ISO (14):
- Akap5 (A kinase anchor protein 5)
- Drd3 (dopamine receptor D3)
- Hap1 (huntingtin-associated protein 1)
- Hpca (hippocalcin)
- Mib2 (mindbomb E3 ubiquitin protein ligase 2)
- Nedd4 (neural precursor cell expressed, developmentally down-regulated 4)
- Nrg1 (neuregulin 1)
- Pacsin1 (protein kinase C and casein kinase substrate in neurons 1)
- Pick1 (protein interacting with C kinase 1)
- Rnf34 (ring finger protein 34)
- Scrib (scribbled planar cell polarity)
- Sirt2 (sirtuin 2)
- Syne1 (spectrin repeat containing, nuclear envelope 1)
- Syt17 (synaptotagmin XVII)

Genes annotated directly: involved in, ISO; IEA (4):
Lpar1 Mdm2 Rala Usp46

Identifier: GO:0099149
Synonyms: regulation of postsynaptic neurotransmitter receptor endocytosis
Parent terms: is a regulation of receptor internalization; is a regulation of biological quality
Regulates: regulates postsynaptic neurotransmitter receptor internalization
